# Christ-Siemens-Touraine Syndrome

Organism: Homo sapiens
Source: Harmonizome dataset DisGeNET Gene-Disease Associations
Set type: disease
Association: gene-disease associations curated from genetic association studies
Measurement: genetic association by data aggregation from genome-wide association and other genetic association studies

Genes (43):
ACACA BMS1 CD38 CDC42 CTNNB1 CXCR4 EDA EDA2R EDAR EDARADD EFNB1 EGFR ELANE FAS FN1 G6PD GFI1 GH1 GJB6 GOLPH3 HAND2 IFNG IFNGR1 IKBKG KDF1
KRT19 LEF1 LTB MADCAM1 NFKBIA NR4A3 ORAI1 PGK1 PKP1 PTGS2 RAC1 STAT1 TAB2 TNF TNFRSF13B TNFRSF1A TRAF6 WNT10A

Link: https://www.disgenet.org/browser/0/1/0/C0162359
